Organism: Xenopus laevis
Source: Alliance of Genome Resources disease annotations
Evidence codes: IEA electronic annotation

Associated genes (2):
- kitlg.S (KIT ligand S homeolog): implicated via orthology, IEA based on KITLG (Hsa)
- kitlg.L (KIT ligand L homeolog): implicated via orthology, IEA based on KITLG (Hsa)

Disease: familial progressive hyperpigmentation with or without hypopigmentation
A skin disease characterized by progressive, diffuse hyperpigmentation of variable intensity sometimes associated with cafe-au-lait macules and larger hypopigmented ash-leaf macules that has material basis in heterozygous mutation in the KITLG gene on chromosome 12q21.32.
Identifier: DOID:0111373
Synonyms: familial progressive hyperpigmentation; FPHH; melanosis universalis hereditaria; MUH
Parent terms: is a autosomal dominant disease; is a Hyperpigmentation
